Organism: Homo sapiens
Source: ChEA3 tissue library, muscle
Content: genes co-expressed with the factor in samples of this tissue

Co-expressed genes (300):
IFNA7 RP11-266I3.8 RP11-361A21.3 MARK2P14 COX6B1P6 RP11-768G3.1 RP1-59B16.1 CTBP2P1 RP11-565H13.3 MTND2P4 AC013403.13 MTCO3P28 FAUP2 RAB11AP2 RP11-848D3.4 WBP1LP10 AC006022.4 RP11-75A5.1 SIRPD NCSTNP1 MTCO2P9 MTND4LP24 NDUFA5P9 OR2Y1 HMGB3P21
AC006989.2 AC012306.2 RP11-99E15.3 CH17-60O17.7 RP11-572M11.2 RNF11P2 AL022345.11 RP11-428P16.3 RP11-662B19.1 OR52P2P RP5-1049G16.4 AC011155.1 RP11-419M24.2 ATP6V0CP1 RP11-399L7.3 RP11-134C1.1 RP11-146D12.6 RP11-327I22.3 RARRES2P2 POMC DOK2 RP11-512G4.1 RP11-598D12.5 CYCSP35 SEC63P2
RP11-39E3.4 OR4F21 AL355480.1 RP11-350G24.2 HIGD1AP15 OR8B5P HMGB1P32 CTD-2037K23.1 RP11-809N8.5 IGLV4-3 AC091493.1 ACTN3 CRYGA TRDJ2 LYG2 RPGRIP1 RP13-347D8.7 AC140725.7 RGS9BP MINAR2 OR2AT4 AC013470.8 BTBD16 TOMM20P3 CTB-78O21.1
RP11-665C16.1 CASKP1 RHO STK40 OR5BB1P ELAVL3 TOX4 FABP5P3 CHST5 KRTAP5-4 RP11-159K7.1 RP11-745K9.2 AKIRIN1P2 KIR2DS1 FFAR2 UBTFL9 MYBPC2 TRPC2 RP11-347C18.4 PGPEP1L RP11-708J19.3 RP4-687K1.2 SMTNL2 RP11-592H6.3 RASA4B
PRKAG3 MYADML2 RPS3AP46 OR56A4 MTND4LP18 CIMAP1A OR6C72P ABRA CTD-2538G9.3 CXCR3 LL22NC03-80A10.11 P2RY4 GPR35 RASA4 SNX15 TNNI2 NDFIP1P1 TNNC2 SLN AC003958.6 SLC2A8 RP11-302K17.4 ATG4D RP11-73B8.3 NFE2L1
KRT8P41 RP11-963H4.2 PSTPIP2 HNF1B RP11-149P14.1 CUEDC1 OR9Q1 SPEG ARHGEF10L MAPKAPK2 TAS2R9 MCRIP2 TRBV25OR9-2 MSI1 CCDC69 SH3RF2 PPP1R3D PRPH2 RP11-473P24.2 TOM1 CKM EFR3B DHRS7C RP11-419C5.3 CIMAP2
SELENOW CIMAP1D TRBV15 RABL6 HSPB8 ORAI1 TFEB CD5 KIF1C ATP2A1 ANKS1B RCSD1 RXRA AQP7P5 RP11-224O19.5 MAPKAPK3 BAG1 ATP2B2 RP13-36G14.3 RP11-174O3.4 REX1BD CACNB1 MAPK12 TNNT3 RP11-64B16.2
STK25 PTP4A3 C19orf47 RP11-480O10.2 ENO3 TTLL5 ARHGAP6 ZNF76 PPP6R2 AC115115.4 SNAI3 DUSP26 INKA1 MRPS15 CIROZ OR10AB1P NKAIN1 NPLOC4 ATP5MFP1 WDR13 RP11-486O13.3 TIPE2 MTHFD2P1 AC136616.2 RP11-98D18.7
KB-1247B1.1 OR2G3 SMTNL1 CASTOR3P PMF1 AC006115.6 DNASE2B PLPP7 LCN6 JSRP1 EEF1A2 SYNGR2 RP11-678B3.1 FAM78B GPD1 IQSEC2 MYH2 GSTT4 MLF1 SERPINA5 RPUSD4 PRADC1 MAS1L SH2B2 CACNG6
PNMA5 PSMD3 IFT54 KCNS3 RP11-263C24.3 SNTA1 CDH20 ASPSCR1 SYNPO PRPF40B CFAP46 ZC2HC1C MAFA FLAD1 TMEM94 TBC1D4 SLC6A10P PPP3R1 BIN1 KANSL2 PWWP2B ALDOA TCEA3 RGS14 RP11-545E8.1
GUCD1 FTH1P19 PCIF1 SCN1B SGF29 TAL2 TMOD1 DUSP13B IMPA2 BTBD6 ZNRF1 CD38 UBXN1 ST3GAL2 ART3 TBC1D17 CENPUP2 UBAC1 UBL4A SRRD MRPL38 AC116050.1 MAP3K10 DES SHISA4
NEURL1 MYO18A JPH1 FLII PICK1 ZNF511 DEPTOR RAD23A ISOC2 HMGN1P14 SNRPCP5 PIGCP2 LSMEM1 MRPL34 MED25 IFRD2 RNF10 FBXW4 SULT1A1 ADRM1 FAM53B MAP7D1 DENND4B PGAM2 TMEM38A

Transcription factor: FAM170A (family with sequence similarity 170 member A)
